Organism: Mus musculus
Source: Enrichr library MGI Mammalian Phenotype 2017
Set type: genes associated with a phenotype

Genes (9):
- Foxc2 (forkhead box C2)
- Gdf2 (growth differentiation factor 2)
- Heg1 (heart development protein with EGF-like domains 1)
- Elk3 (ETS transcription factor ELK3)
- Tbx1 (T-box 1)
- Lpar4 (lysophosphatidic acid receptor 4)
- Lyve1 (lymphatic vessel endothelial hyaluronan receptor 1)
- Pdpn (podoplanin)
- Ube3b (ubiquitin protein ligase E3B)

Gene list: MP:0004038 lymphangiectasis
